Gene set: 20068076-SuppTable9a
Species: Homo sapiens
Database: Harmonizome dataset GeneSigDB Published Gene Signatures
Study: PMID:20068076
Link: http://genesigdb.org/genesigdb/signaturedetail.jsp?signatureId=20068076-SuppTable9a
Set type: PubMedID
Association: gene-PubMedID associations by PubMedID of publication reporting gene signature
Measurement: association by data aggregation

Genes (12):
MIR106A, MIR107, MIR18A, MIR194-1, MIR19A, MIR20B, MIR34B, MIR373, MIR379, MIR623, MIR92A1, MIR92B
